# neuroblast division (GO:0055057)

Organism: Caenorhabditis elegans
Source: WormEnrichr library GO Biological Process AutoRIF Predicted zscore
Set type: genes predicted for the term from their co-expression with genes already linked to it

Genes (200):
aat-3, afd-1, agr-1, ajm-1, alg-1, arrd-4, atf-2, atf-6, B0250.12, bath-9, baz-2, bed-2, bet-2, C05A9.2, C05D9.7, C05E11.3, C06B8.7, C08F1.10, C08F1.11, C16H3.3, C17H11.6, C40A11.6, C44H9.7, C52B9.8, cam-1,
cbp-1, cdc-25.2, cdh-9, ced-11, ceh-20, ceh-27, ceh-34, ceh-58, ceh-6, cey-1, cfz-2, chd-3, chd-7, chts-1, cnt-2, coh-1, col-121, cpg-24, crb-1, cst-1, cwn-2, daf-19, ddr-2, dex-1, dgn-1,
din-1, dip-2, dlg-1, dpy-21, dpy-22, dpy-27, dsh-1, dyf-7, ebax-1, EEED8.15, efn-4, egl-30, egl-46, epc-1, epn-1, eya-1, F09C8.2, F13C5.2, F14B4.1, F20C5.6, F33E2.5, F35D2.3, F46H5.4, F47G4.4, F52G3.1,
F53B3.5, F57A8.1, F57G12.1, F58H1.5, F59B2.8, F59C12.3, faxc-1, fbxc-40, fbxc-51, flcn-1, gei-4, gogo-1, grdn-1, hbl-1, hil-3, his-24, hlb-1, hmg-1.2, hmg-11, hmp-1, hpk-1, hst-3.2, ifa-3, igcm-3, igcm-4,
inso-1, inx-3, irx-1, jmjd-3.1, K01A2.3, K04B12.2, K09F5.6, kal-1, ldb-1, let-19, let-526, lgl-1, lin-17, lin-66, lrch-1, lron-11, M03D4.4, mab-20, madd-2, mec-8, mig-10, mig-13, mig-15, mig-2, miz-1,
mls-2, mnp-1, mps-2, myrf-2, nab-1, ncam-1, ncx-3, nhr-25, nlr-1, nra-3, nsy-1, nsy-4, osg-1, pat-9, pbrm-1, pha-4, pkn-1, plx-2, ptp-3, ptr-25, ptrn-1, pxd-1, R02D5.1, R03H10.2, rabr-1,
rga-2, rig-1, sax-3, scd-1, scpl-3, sdn-1, set-16, set-19, sfrp-1, skr-21, somi-1, sor-1, sox-2, spc-1, spig-12, sto-1, sup-12, sup-26, sup-37, syd-2, syd-9, syg-2, T09B4.5, T24B8.3, T26C12.3,
tbx-2, ten-1, tlp-1, toca-1, tsp-17, ttx-1, ttyh-1, twf-2, unc-120, unc-130, unc-5, unc-6, unc-70, unc-84, vab-23, vab-3, W03G11.4, W04A8.4, Y49A10A.2, zag-1, zfp-1, zig-10, ZK287.1, ZK512.1, ztf-6
